Organism: Bos taurus
Source: Gene Ontology annotations
Aspect: molecular function
Evidence codes: IBA biological aspect of ancestor

Genes annotated directly (1):
- FBL (fibrillarin): enables, IBA

GO term: histone H2AQ104 methyltransferase activity
Catalysis of the reaction: L-glutamine(104)-[histone H2A] + S-adenosyl-L-methionine = N(5)-methyl-L-glutamine(104)-[histone H2A] + S-adenosyl-L-homocysteine + H+. Note that this corresponds to Q105 in yeast.
Identifier: GO:1990259
Synonyms: histone glutamine methylase activity; histone glutamine methyltransferase activity; histone-glutamine methyltransferase activity; histone-glutamine N-methyltransferase activity
Parent terms: is a protein-glutamine N-methyltransferase activity; is a histone H2A methyltransferase activity
